Gene set: base-excision repair (GO:0006284)
Species: Caenorhabditis elegans
Database: WormEnrichr library GO Biological Process GeneRIF Predicted zscore
Set type: genes predicted for the term from their co-expression with genes already linked to it

Genes (200):
emb-5, zen-4, xpo-1, scc-3, cfp-1, patr-1, pig-1, B0205.9, icp-1, npp-3, met-2, npp-10, pold-1, mcm-2, mcm-7, sna-2, dom-3, act-2, rad-50, glh-3, mcm-4, dscc-1, smc-6, ani-1, dsh-2,
dpl-1, rcor-1, Y24F12A.1, bmk-1, hsr-9, rpb-3, brf-1, mtr-4, lex-1, ubq-1, mlh-1, ulp-2, npp-21, athp-1, msh-2, bltp-2, syf-3, dut-1, efl-1, apr-1, nasp-2, capg-2, mel-28, lin-53, skp-1,
sun-1, zyg-12, hrpk-2, rmh-1, imb-2, scc-1, C49F5.6, rod-1, T16G12.6, gsox-1, gei-6, C50F2.2, hcf-1, lin-35, rnr-1, npp-6, npp-5, mut-7, apc-17, prmt-9, drp-1, spt-16, mbtr-1, dnsn-1, nfi-1,
mip-2, srgp-1, F23D12.2, pash-1, R11D1.1, top-2, mes-1, capg-1, tim-1, pole-1, tftc-3, aap-1, ulp-1, sin-3, pola-1, evl-14, nefr-1, set-21, C08F8.3, mus-101, aspm-1, smgl-2, jhdm-1, pcn-1, C28A5.1,
glel-1, rnh-2, rif-1.1, rpa-1, ced-9, ddx-17, ints-7, kle-2, knl-1, ifet-1, fbxa-206, gldr-2, him-1, orc-1, rgr-1, hrpf-2, gon-4, ints-8, duo-3, npp-15, dsb-2, cyk-4, usp-46, Y119C1A.1, him-17,
lin-65, mcm-10, ergo-1, spd-2, F26G1.1, klp-19, hcp-4, madf-6, nmy-2, smc-4, tbg-1, citk-2, mcm-3, cdl-1, hcp-6, nop-1, set-24, T24D1.2, ctf-4, lin-54, cdk-1, mcm-6, rpb-2, mre-11, ccep-97,
Y106G6H.6, cdc-5L, prp-8, trcs-2, sumv-1, hira-1, sftb-1, zyg-9, smc-3, spd-5, wapl-1, swsn-7, gld-3, C50B6.3, teg-4, tbc-2, bath-2, unc-59, drsh-1, hcp-1, F46B6.5, smc-5, eftu-2, ythc-2, wee-1.3,
ubr-5, hcp-2, fcd-2, cku-70, isw-1, apc-1, npp-8, athp-2, ndc-80, vrk-1, msh-6, orc-4, set-5, meg-4, swsn-2.2, F57C9.4, ztf-8, trr-1, eri-1, dcr-1, plk-1, mes-4, sur-2, snpc-4, glp-1
